symbiont-mediated hemolysis of host erythrocyte
Pseudomonas aeruginosa PAO1, Gene Ontology annotations

The cytolytic destruction of red blood cells, with the release of intracellular hemoglobin, in the host organism by a symbiont. The host is defined as the larger of the organisms involved in a symbiotic interaction.

Identifier: GO:0019836
Synonyms: haemolysis in host; hemolysis by symbiont of host erythrocytes; hemolysis by symbiont of host RBCs; hemolysis by symbiont of host red blood cells; regulation of cytolysis of host cells by symbiont
Parent terms: is a symbiont-mediated cytolysis of host cell
Aspect: biological process
Evidence codes: IEA electronic annotation

Genes annotated directly (1):
- PA0122 (hypothetical protein): involved in, IEA
